Disease: fructose-1,6-bisphosphatase deficiency
Species: Xenopus tropicalis
Database: Alliance of Genome Resources disease annotations
Description: A carbohydrate metabolic disorder that has material basis in a deficiency of fructose-1,6-bisphosphatase resulting in hypoglycemia and metabolic acidosis on fasting due to insufficient fructose bisphosphatase for gluconeogenesis.
Identifier: DOID:5204
Synonyms: autosomal recessive fructose 1,6-diphosphatase deficiency; Baker-Winegrad disease; FBP1D; fructose-1,6-bisphosphatase deficiencies; fructose-1,6-diphosphatase deficiencies; fructose-1,6-diphosphatase deficiency
Parent terms: is a carbohydrate metabolic disorder; is a Fructose Metabolism, Inborn Errors
Evidence codes: IEA electronic annotation

Associated genes (2):
- fbp1 (fructose-bisphosphatase 1): implicated via orthology, IEA based on FBP1 (Hsa)
- fbp1l (fructose-1,6-bisphosphatase 1-like): implicated via orthology, IEA based on FBP1 (Hsa)
